Organism: Homo sapiens
Source: DisGeNET, all sources
Class: Disease or Syndrome

Score 0.3 or more (5):
DMD, CD4, CCL2, TGFB1, POSTN

Score 0.1 to 0.3 (1):
- BEST1 (bestrophin 1)

Score below 0.1, mostly text-mined (6):
- ALB (albumin)
- CRYGD (crystallin gamma D)
- OTC (ornithine transcarbamylase)
- SGCD (sarcoglycan delta)
- SGCG (sarcoglycan gamma)
- UTRN (utrophin)

Disease: Duchenne and Becker Muscular Dystrophy
UMLS: C3542021
